CID 893238
Homo sapiens, DGIdb

Targets (6):
- ATAD5 (ATPase family AAA domain containing 5): DTC
- NPC1 (NPC intracellular cholesterol transporter 1): DTC
- RAB9A (RAB9A, member RAS oncogene family): DTC
- SMN1 (survival of motor neuron 1, telomeric): DTC
- SMN2 (survival of motor neuron 2, centromeric): DTC
- TP53 (tumor protein p53): DTC
